# Autosomal dominant hypophosphatemic rickets

Organism: Homo sapiens
Source: Orphanet rare diseases and associated genes

A rare hereditary renal phosphate-wasting disorder characterized by hypophosphatemia, rickets and/or osteomalacia.

Associated genes (1):
- FGF23 (fibroblast growth factor 23): disease-causing germline mutation(s) (gain of function), PMID:11062477 PMID:19655082

Identifier: ORPHA:89937
Parent terms: is a Hypophosphatemic rickets
